Set: TOZASERTIB
Species: Homo sapiens
Database: Harmonizome dataset DGIdb Drug Targets 2026
Link: https://dgidb.org/results?searchType=drug&searchTerms=TOZASERTIB
Set type: drug
Association: protein-drug associations by data aggregation and curation
Measurement: association by data aggregation

Genes (70):
- MYLK (myosin light chain kinase)
- TNK1 (tyrosine kinase non receptor 1)
- ABL2 (ABL proto-oncogene 2, non-receptor tyrosine kinase)
- AURKC (aurora kinase C)
- STK11 (serine/threonine kinase 11)
- MAP3K10 (mitogen-activated protein kinase kinase kinase 10)
- SMARCA4 (SWI/SNF related BAF chromatin remodeling complex subunit ATPase 4)
- MARK4 (microtubule affinity regulating kinase 4)
- CSNK2A1 (casein kinase 2 alpha 1)
- AURKB (aurora kinase B)
- AURKA (aurora kinase A)
- SIK2 (salt inducible kinase 2)
- CDK19 (cyclin dependent kinase 19)
- PRKCZ (protein kinase C zeta)
- MAP4K5 (mitogen-activated protein kinase kinase kinase kinase 5)
- PLK4 (polo like kinase 4)
- MARK2 (microtubule affinity regulating kinase 2)
- MELK (maternal embryonic leucine zipper kinase)
- PAK1 (p21 (RAC1) activated kinase 1)
- BRSK1 (BR serine/threonine kinase 1)
- PAK4 (p21 (RAC1) activated kinase 4)
- PKN2 (protein kinase N2)
- MARK3 (microtubule affinity regulating kinase 3)
- EPHA2 (EPH receptor A2)
- MAP3K20 (mitogen-activated protein kinase kinase kinase 20)
- PDPK1 (3-phosphoinositide dependent protein kinase 1)
- TYRO3 (TYRO3 protein tyrosine kinase)
- ITK (IL2 inducible T cell kinase)
- LTK (leukocyte receptor tyrosine kinase)
- MINK1 (misshapen like kinase 1)
- MST1R (macrophage stimulating 1 receptor)
- LIMK1 (LIM domain kinase 1)
- SLK (STE20 like kinase)
- PRKAA1 (protein kinase AMP-activated catalytic subunit alpha 1)
- TAOK1 (TAO kinase 1)
- PRKD2 (protein kinase D2)
- ACVR1 (activin A receptor type 1)
- IRAK4 (interleukin 1 receptor associated kinase 4)
- FYN (FYN proto-oncogene, Src family tyrosine kinase)
- RPS6KB1 (ribosomal protein S6 kinase B1)
- BLK (BLK proto-oncogene, Src family tyrosine kinase)
- LYN (LYN proto-oncogene, Src family tyrosine kinase)
- LRRK2 (leucine rich repeat kinase 2)
- AXL (AXL receptor tyrosine kinase)
- RET (ret proto-oncogene)
- MAP2K2 (mitogen-activated protein kinase kinase 2)
- MAPK10 (mitogen-activated protein kinase 10)
- ROS1 (ROS proto-oncogene 1, receptor tyrosine kinase)
- NTRK3 (neurotrophic receptor tyrosine kinase 3)
- NTRK2 (neurotrophic receptor tyrosine kinase 2)
- INSR (insulin receptor)
- SRC (SRC proto-oncogene, non-receptor tyrosine kinase)
- LCK (LCK proto-oncogene, Src family tyrosine kinase)
- TYK2 (tyrosine kinase 2)
- MAP2K1 (mitogen-activated protein kinase kinase 1)
- BTK (Bruton tyrosine kinase)
- NTRK1 (neurotrophic receptor tyrosine kinase 1)
- ABL1 (ABL proto-oncogene 1, non-receptor tyrosine kinase)
- FLT4 (fms related receptor tyrosine kinase 4)
- FLT1 (fms related receptor tyrosine kinase 1)
- FGFR3 (fibroblast growth factor receptor 3)
- PDGFRB (platelet derived growth factor receptor beta)
- ALK (ALK receptor tyrosine kinase)
- FGFR1 (fibroblast growth factor receptor 1)
- JAK2 (Janus kinase 2)
- KDR (kinase insert domain receptor)
- YES1 (YES proto-oncogene 1, Src family tyrosine kinase)
- FLT3 (fms related receptor tyrosine kinase 3)
- EGFR (epidermal growth factor receptor)
- GMNN (geminin DNA replication inhibitor)
